# NuA3a histone acetyltransferase complex

Organism: Candida albicans SC5314
Source: Gene Ontology annotations
Aspect: cellular component
Evidence codes: IBA biological aspect of ancestor

A NuA3 complex that catalyzes the acetylation of Histone H3. In S. cerevisiae, this complex consists of Eaf6p, Nto1p, Sas3p, Taf14p, Yng1p and associates with H3K4me3 using Yng1p.

Genes annotated directly (1):
- SAS3 (Sas3p): part of, IBA

Identifier: GO:1990467
Parent terms: is a NuA3 histone acetyltransferase complex
